abnormal bending of anterior-posterior axis
Xenopus laevis, Xenbase phenotype annotations

Any abnormal bending of the anterior-posterior axis.

Identifier: XPO:0103699
Synonyms: abnormally bending anterior-posterior axis

Genes whose perturbation gives this phenotype (25):
- sfrp5.S (secreted frizzled-related protein 5 S homeolog): mRNA injection PMID:18981481
- abl2.S (ABL proto-oncogene 2, non-receptor tyrosine kinase S homeolog): morpholino injection PMID:22305799
- smad2.S (SMAD family member 2 S homeolog): mRNA injection PMID:15496439
- dvl2.S (dishevelled segment polarity protein 2 S homeolog): mRNA injection PMID:18981481
- zic3.S (Zic family member 3 S homeolog): morpholino injection PMID:22285814
- smad2.L (SMAD family member 2 L homeolog): mRNA injection PMID:15496439
- pkdcc.S (protein kinase domain containing, cytoplasmic, gene 1 S homeolog): mRNA injection PMID:27209239
- pkdcc.L (protein kinase domain containing, cytoplasmic, gene 1 L homeolog): mRNA injection PMID:27209239
- abl2.L (ABL proto-oncogene 2, non-receptor tyrosine kinase L homeolog): morpholino injection PMID:22305799
- pias4.L (protein inhibitor of activated STAT 4 L homeolog): mRNA injection PMID:15496439
- fzd7.L (frizzled class receptor 7 L homeolog): morpholino injection PMID:23562607
- tcf7.S (transcription factor 7 S homeolog): morpholino injection PMID:16291789
- cfap298.S (cilia and flagella associated protein 298 S homeolog): mRNA injection PMID:26904945
- fzd7.S (frizzled class receptor 7 S homeolog): morpholino injection PMID:23562607
- ctdspl.L (CTD small phosphatase like L homeolog): morpholino injection PMID:26013826
- pias4.S (protein inhibitor of activated STAT 4 S homeolog): mRNA injection PMID:15496439
- efhc1.L (EF-hand domain (C-terminal) containing 1 L homeolog): morpholino injection PMID:26783883
- rbm38.S (RNA binding motif protein 38 S homeolog): mRNA injection PMID:22261149
- ctdspl.S (CTD small phosphatase like S homeolog): morpholino injection PMID:26013826
- sfrp5.L (secreted frizzled-related protein 5 L homeolog): mRNA injection PMID:18981481
- xiap.L (X-linked inhibitor of apoptosis L homeolog): morpholino injection PMID:22304967
- dvl2.L (dishevelled segment polarity protein 2 L homeolog): mRNA injection PMID:18981481
- rbm38.L (RNA binding motif protein 38 L homeolog): mRNA injection PMID:22261149
- zic3.L (Zic family member 3 L homeolog): morpholino injection PMID:22285814
- cfap298.L (cilia and flagella associated protein 298 L homeolog): mRNA injection PMID:26904945
